long-chain fatty acyl-CoA oxidase activity
Bos taurus, Gene Ontology annotations

Catalysis of the reaction: a long-chain 2,3-saturated fatty acyl-CoA + O2 = a long-chain (2E)-enoyl-CoA + H2O2.

Identifier: GO:0120524
Parent terms: is a acyl-CoA oxidase activity
Aspect: molecular function
Evidence codes: IBA biological aspect of ancestor; IEA electronic annotation

Genes annotated directly (1):
- ACOX1 (acyl-CoA oxidase 1): enables, IBA; IEA
